Organism: Sus scrofa
Source: Gene Ontology annotations
Aspect: biological process
Evidence codes: IEA electronic annotation

Genes annotated directly (1):
- KDF1 (keratinocyte differentiation factor 1): involved in, IEA

GO term: limb epidermis development
The process whose specific outcome is the progression of the epidermis of the limb over time, from its formation to the mature structure. The limb epidermis is the outer epithelial layer of the limb, it is a complex stratified squamous epithelium.
Identifier: GO:0060887
Parent terms: is a skin epidermis development; part of limb development
